# spondylocostal dysostosis 4

Organism: Rattus norvegicus
Source: Alliance of Genome Resources disease annotations
Evidence codes: IEA electronic annotation

A spondylocostal dysostosis that has material basis in heterozygous or compound homozygous mutation in the HES7 gene on chromosome 17p13.1.

Associated genes (1):
- Hes7 (hes family bHLH transcription factor 7): implicated via orthology, IEA based on HES7 (Hsa), Hes7 (Mmu)

Identifier: DOID:0112364
Synonyms: HES7-RELATED CONDITION; SCDO4; spondylocostal dysostosis 4, autosomal recessive
Parent terms: is a Spondylocostal Dysostosis, Autosomal Recessive
